GO term: CH domain binding
Species: Rattus norvegicus
Database: Gene Ontology annotations
Description: Binding to a calponin homology protein domain, a domain of 100 residues that occurs in signaling and cytoskeletal proteins.
Identifier: GO:0051401
Synonyms: calponin homology domain binding
Parent terms: is a protein domain specific binding
Aspect: molecular function
Evidence codes: ISO sequence orthology

Genes annotated directly (1):
- Smtnl1 (smoothelin-like 1): enables, ISO
